Disease: autosomal dominant disease
Species: Xenopus laevis
Database: Alliance of Genome Resources disease annotations
Description: An autosomal genetic disease that is characterized by the presence of one disease-associated mutation of a gene which is sufficient to cause the disease.
Identifier: DOID:0050736
Parent terms: is a autosomal genetic disease
Child terms with annotated genes: idiopathic pulmonary fibrosis (51); lacrimoauriculodentodigital syndrome 1 (2); Hailey-Hailey disease (2); multiple endocrine neoplasia type 2A (2); Andersen-Tawil syndrome (2); Frasier syndrome (2); pachyonychia congenita (2); campomelic dysplasia (2); Loeys-Dietz syndrome (10); Costello syndrome (1); Carney complex (3); maturity-onset diabetes of the young (21); Charcot-Marie-Tooth disease type 3 (7); congenital adrenal insufficiency (1); familial medullary thyroid carcinoma (2); Ullrich congenital muscular dystrophy (8); autosomal dominant nonsyndromic deafness (92); ADULT syndrome (2); acrokeratosis verruciformis (2); advanced sleep phase syndrome (11); hereditary systemic amyloidosis 2 (5); hereditary systemic amyloidosis 1 (2); Cowden syndrome 1 (2); Bart-Pumphrey syndrome (2); Beare-Stevenson cutis gyrata syndrome (2); Birk-Barel syndrome (2); Birt-Hogg-Dube syndrome (3); brachydactyly-syndactyly syndrome (2); branchiooculofacial syndrome (2); Brooke-Spiegler syndrome (2); polycystic liver disease (9); spastic ataxia 1 (2); paraganglioma (16); juvenile polyposis syndrome (6); proximal symphalangism (4); tarsal-carpal coalition syndrome (2); multiple cutaneous and mucosal venous malformations (2); multiple synostoses syndrome (8); familial encephalopathy with neuroserpin inclusion bodies (2); Townes-Brocks syndrome (4); autosomal dominant hypophosphatemic rickets (4); Charcot-Marie-Tooth disease axonal type 2JJ (2); myofibrillar myopathy 13 with rimmed vacuoles (2); congenital disorder of glycosylation type IIw (2); developmental and epileptic encephalopathy 112 (2); developmental and epileptic encephalopathy 114 (1); developmental and epileptic encephalopathy 120 (2); popliteal pterygium syndrome (6); autosomal dominant tubulointerstitial kidney disease (8); Timothy syndrome (2); amyotrophic lateral sclerosis type 1 (8); autosomal dominant intellectual developmental disorder (225); Rapp-Hodgkin syndrome (2); autosomal dominant sideroblastic anemia 4 (2); acromelic frontonasal dysostosis (2); microcephaly with or without chorioretinopathy, lymphedema, or mental retardation (2); Kleefstra syndrome 1 (2); acrofacial dysostosis Cincinnati type (1); Stormorken syndrome (2); Parkinson's disease 1 (2)
Further genes annotated only to more specific terms: 2158
Evidence codes: IEA electronic annotation

Associated genes (4):
- znf462.S (zinc finger protein 462 S homeolog): implicated via orthology, IEA based on ZNF462 (Hsa)
- apoa1.S (apolipoprotein A-I S homeolog): implicated via orthology, IEA based on APOA1 (Hsa)
- apoa1.L (apolipoprotein A-I L homeolog): implicated via orthology, IEA based on APOA1 (Hsa)
- znf462.L (zinc finger protein 462 L homeolog): implicated via orthology, IEA based on ZNF462 (Hsa)
